GO0034383 low density lipoprotein particle clearance
Mus musculus, miEAA, miRWalk GO mature

microRNAs (5):
mmu-miR-223-3p mmu-miR-301b-3p mmu-miR-124-3p mmu-miR-122-5p mmu-miR-19b-3p
